Organism: Macaca mulatta
Source: Gene Ontology annotations
Aspect: biological process
Evidence codes: IEA electronic annotation; ISS sequence or structural similarity

Genes annotated directly (2):
- LOC711440 (aldo-keto reductase family 1 member C3): involved in, IEA
- AKR1C1 (aldo-keto reductase family 1, member C1 (dihydrodiol dehydrogenase 1; 20-alpha (3-alpha)-hydroxysteroid dehydrogenase)): involved in, ISS

GO term: cellular response to jasmonic acid stimulus
Any process that results in a change in state or activity of a cell (in terms of movement, secretion, enzyme production, gene expression, etc.) as a result of a jasmonic acid stimulus.
Identifier: GO:0071395
Parent terms: is a response to jasmonic acid; is a cellular response to hormone stimulus; is a cellular response to fatty acid
